ENO1-AS1
Homo sapiens, Enrichr library lncHUB lncRNA Co-Expression

Set type: genes whose expression correlates most with the named gene across public RNA-seq samples
Resource: https://amp.pharm.mssm.edu/lnchub/

Genes (100):
- ALKBH7 (alkB homolog 7, RNA demethylase)
- ANAPC15 (anaphase promoting complex subunit 15)
- ANKRD13C-DT (ANKRD13C divergent transcript)
- ARIH2OS (ARIH2 opposite strand lncRNA)
- ATP5IF1 (ATP synthase inhibitory factor subunit 1)
- AURKAIP1 (aurora kinase A interacting protein 1)
- B3GALT6 (beta-1,3-galactosyltransferase 6)
- C11orf71 (chromosome 11 open reading frame 71)
- C15orf61 (chromosome 15 open reading frame 61)
- C1orf122 (chromosome 1 open reading frame 122)
- C8orf82 (chromosome 8 open reading frame 82)
- CATSPERH (catsper channel auxiliary subunit eta)
- CCDC142 (coiled-coil domain containing 142)
- CCDC51 (coiled-coil domain containing 51)
- CDPF1 (cysteine rich DPF motif domain containing 1)
- CENPS-CORT (CENPS-CORT readthrough)
- CENPX (centromere protein X)
- CHCHD1 (coiled-coil-helix-coiled-coil-helix domain containing 1)
- CHCHD5 (coiled-coil-helix-coiled-coil-helix domain containing 5)
- CNBD2 (cyclic nucleotide binding domain containing 2)
- COX16 (cytochrome c oxidase assembly factor COX16)
- COX8A (cytochrome c oxidase subunit 8A)
- CUTA (cutA divalent cation tolerance homolog)
- DMAC1 (distal membrane arm assembly component 1)
- DNAJC30 (DnaJ heat shock protein family (Hsp40) member C30)
- DNAJC4 (DnaJ heat shock protein family (Hsp40) member C4)
- DPM3 (dolichyl-phosphate mannosyltransferase subunit 3, regulatory)
- DUSP28 (dual specificity phosphatase 28)
- ELAC1 (elaC ribonuclease Z 1)
- ELP6 (elongator acetyltransferase complex subunit 6)
- ENDOG (endonuclease G)
- FAAH (fatty acid amide hydrolase)
- FMC1 (formation of mitochondrial complex V assembly factor 1)
- GCAT (glycine C-acetyltransferase)
- HDDC3 (HD domain containing 3)
- HINT2 (histidine triad nucleotide binding protein 2)
- INO80B-WBP1 (INO80B-WBP1 readthrough (NMD candidate))
- LBHD1 (LBH domain containing 1)
- LRTOMT (leucine rich transmembrane and O-methyltransferase domain containing)
- LYSET (lysosomal enzyme trafficking factor)
- MBLAC1 (metallo-beta-lactamase domain containing 1)
- MCAT (malonyl-CoA-acyl carrier protein transacylase)
- MLST8 (MTOR associated protein MLST8)
- MRPL20 (mitochondrial ribosomal protein L20)
- MRPL40 (mitochondrial ribosomal protein L40)
- MRPL41 (mitochondrial ribosomal protein L41)
- MRPL53 (mitochondrial ribosomal protein L53)
- MRPL57 (mitochondrial ribosomal protein L57)
- MRPS26 (mitochondrial ribosomal protein S26)
- NAA38 (N-alpha-acetyltransferase 38, NatC auxiliary subunit)
- NAA80 (N-alpha-acetyltransferase 80, NatH catalytic subunit)
- NDUFAF3 (NADH:ubiquinone oxidoreductase complex assembly factor 3)
- NDUFS8 (NADH:ubiquinone oxidoreductase core subunit S8)
- NMRAL1 (NmrA like redox sensor 1)
- NPRL2 (NPR2 like, GATOR1 complex subunit)
- NSMCE1 (NSE1 component of SMC5/6 complex)
- NUDT8 (nudix hydrolase 8)
- OXLD1 (oxidoreductase like domain containing 1)
- OXSM (3-oxoacyl-ACP synthase, mitochondrial)
- PARK7 (Parkinsonism associated deglycase)
- PEX10 (peroxisomal biogenesis factor 10)
- PEX14 (peroxisomal biogenesis factor 14)
- PEX39 (peroxisomal biogenesis factor 39)
- PIGH (phosphatidylinositol glycan anchor biosynthesis class H)
- PRAC1 (PRAC1 small nuclear protein)
- PRAC2 (PRAC2 small nuclear protein)
- PTRHD1 (peptidyl-tRNA hydrolase domain containing 1)
- RER1 (retention in endoplasmic reticulum sorting receptor 1)
- RPP25L (ribonuclease P/MRP subunit p25 like)
- SCAND1 (SCAN domain containing 1)
- SDHAF1 (succinate dehydrogenase complex assembly factor 1)
- SLC25A33 (solute carrier family 25 member 33)
- SLC33A2 (solute carrier family 33 member 2)
- SMDT1 (single-pass membrane protein with aspartate rich tail 1)
- SS18L2 (SS18 like 2)
- SSU72 (SSU72 homolog, RNA polymerase II CTD phosphatase)
- SWI5 (SWI5 homologous recombination repair protein)
- SYNJ2BP-COX16 (SYNJ2BP-COX16 readthrough)
- TADA3 (transcriptional adaptor 3)
- TAF6L (TATA-box binding protein associated factor 6 like)
- TEX264 (testis expressed 264, ER-phagy receptor)
- THAP3 (THAP domain containing 3)
- TMEM134 (transmembrane protein 134)
- TMEM179B (transmembrane protein 179B)
- TMEM222 (transmembrane protein 222)
- TMEM223 (transmembrane protein 223)
- TMEM256 (transmembrane protein 256)
- TMEM42 (transmembrane protein 42)
- TREX1 (three prime repair exonuclease 1)
- TRPT1 (tRNA phosphotransferase 1)
- TZMP1 (transition zone microprotein 1)
- UBE2J2 (ubiquitin conjugating enzyme E2 J2)
- UFSP1 (UFM1 specific peptidase 1)
- UQCC3 (ubiquinol-cytochrome c reductase complex assembly factor 3)
- UQCC5 (ubiquinol-cytochrome c reductase complex assembly factor 5)
- WBP1 (WW domain binding protein 1)
- ZFPL1 (zinc finger protein like 1)
- ZNF580 (zinc finger protein 580)
- ZNF837 (zinc finger protein 837)
- ZNHIT2 (zinc finger HIT-type containing 2)
